# glycine import into mitochondrion

Organism: Homo sapiens
Source: Gene Ontology annotations
Aspect: biological process
Evidence codes: IBA biological aspect of ancestor; IEA electronic annotation; IMP mutant phenotype

The process in which glycine is transported from the cytosol into the mitochondrial matrix.

Genes annotated directly (1):
- SLC25A38 (solute carrier family 25 member 38): involved in, IMP PMID:27476175; IEA; IBA

Identifier: GO:1904983
Synonyms: transmembrane glycine transport from cytosol to mitochondrion
Parent terms: is a amino acid transmembrane transport; is a glycine transport; is a import into the mitochondrion; is a carboxylic acid transmembrane transport
